InterPro Predicted Protein Domain Annotations
Organism: Homo sapiens
Source: Harmonizome
Protein domains predicted for gene products based on sequence similarity to known domain signatures

GPN1 (GPN-loop GTPase 1)
TMEM222 (Protein of unknown function DUF778)
STX16 (Syntaxin-16)
CFAP300 (Protein of unknown function DUF4498)
FIS1 (Mitochondria fission 1 protein)
CYLC1, CYLC2 (Cylicin, N-terminal)
ITGB3BP (Centromere protein R)
PRUNE1 (DDH domain)
SLC6A1 (Sodium:neurotransmitter symporter, GABA, GAT-1)
SAYSD1 (Uncharacterised domain SAYSvFN)
DNMT1, DNMT3A, DNMT3B, TRDMT1 (C-5 cytosine methyltransferase)
TACR1, TACR2, TACR3 (Neurokinin receptor)
MKKS (McKusick-Kaufman/Bardet-Biedl syndromes putative chaperonin)
SLC9A6, SLC9A7, SLC9A9 (Na+/H+ exchanger, isoform 6 (NHE6))
CUX1 (CASP, C-terminal)
EVL, VASP (Vasodilator-stimulated phosphoprotein)
ACMSD (Amidohydrolase 2)
FAM149A, FAM149B1 (Protein of unknown function DUF3719)
ACTN1 (Alpha-actinin 1)
SELENOP (Selenoprotein P, N-terminal)
CLN3 (Batten's disease protein Cln3)
C20orf96 (Protein of unknown function DUF4618)
PPP1R18, TPRN (Phostensin/Taperin)
TSN, TSNAX (Translin)
UROC1 (Urocanase)
TP53I3 (Quinone oxidoreductase PIG3)
PTGER3 (Prostanoid EP3 receptor)
ANTXR1, ANTXR2 (Anthrax toxin receptor)
NOP14 (Nucleolar protein 14)
SCAI (Protein SCAI, metazoan/viridiplantae)
